Gene set: TAU BURDEN
Species: Homo sapiens
Database: Enrichr library GWAS Catalog 2025
Set type: genes mapped to variants associated with a trait
Resource: https://www.ebi.ac.uk/gwas

Genes (9):
- COX17 (cytochrome c oxidase copper chaperone COX17)
- PLXDC1 (plexin domain containing 1)
- MX2 (MX dynamin like GTPase 2)
- MPP4 (MAGUK p55 scaffold protein 4)
- DLGAP2 (DLG associated protein 2)
- ST6GALNAC3 (ST6 N-acetylgalactosaminide alpha-2,6-sialyltransferase 3)
- PPP2R2B (protein phosphatase 2 regulatory subunit Bbeta)
- JAKMIP1 (janus kinase and microtubule interacting protein 1)
- IGF2BP3 (insulin like growth factor 2 mRNA binding protein 3)
